Relations of Homo sapiens FPR2 in curated interaction databases, through Pathway Commons

FPR2 interacts with AGER (BioGRID) [PMID 23164356]; AGPAT2 (BioGRID) [PMID 33961781]; ALG10 (IntAct/BioGRID) [PMID 28514442, 33961781]; APOD (IntAct/BioGRID) [PMID 32296183]; APP (IntAct) [PMID 32814053]; ARAP1 (IntAct/BioGRID) [PMID 28514442, 33961781]; ARL6IP1 (IntAct/BioGRID) [PMID 28514442, 33961781]; ARL6IP5 (IntAct/BioGRID) [PMID 28514442, 33961781]; ATL2 (IntAct/BioGRID) [PMID 28514442]; ATL3 (BioGRID) [PMID 33961781]; ATP12A (IntAct/BioGRID) [PMID 28514442, 33961781]; ATP13A3 (BioGRID) [PMID 33961781]; ATP1A3 (BioGRID) [PMID 33961781]; ATP2A3 (BioGRID) [PMID 33961781]; ATP2B1 (BioGRID) [PMID 33961781]; ATP2B2 (IntAct/BioGRID) [PMID 28514442, 33961781]; ATP2B3 (IntAct/BioGRID) [PMID 28514442, 33961781]; ATP2B4 (IntAct/BioGRID) [PMID 28514442, 33961781]; ATP5F1B (IntAct/BioGRID) [PMID 28514442, 33961781]; ATP5PB (BioGRID) [PMID 33961781]; ATP9A (IntAct/BioGRID) [PMID 28514442, 33961781]; C6orf47 (IntAct/BioGRID) [PMID 28514442]; CAMLG (IntAct/BioGRID) [PMID 28514442, 33961781]; CAMP (HPRD) [PMID 11015447]; CD63 (BioGRID) [PMID 33961781].
FPR2 interacts with CERS5 (IntAct/BioGRID) [PMID 28514442, 33961781]; CERS6 (IntAct/BioGRID) [PMID 28514442, 33961781]; CHPT1 (IntAct/BioGRID) [PMID 28514442, 33961781]; CYBA (BioGRID) [PMID 33961781]; CYP2S1 (BioGRID) [PMID 33961781]; DERL1 (BioGRID) [PMID 33961781]; DERL2 (BioGRID) [PMID 33961781]; DHCR24 (BioGRID) [PMID 33961781]; DNAAF5 (BioGRID) [PMID 33961781]; DOLK (IntAct/BioGRID) [PMID 28514442, 33961781]; DYM (IntAct/BioGRID) [PMID 28514442, 33961781]; ELOVL2 (IntAct/BioGRID) [PMID 28514442, 33961781]; ERMP1 (BioGRID) [PMID 33961781]; FAM241A (IntAct/BioGRID) [PMID 28514442, 33961781]; FAM241B (BioGRID) [PMID 33961781]; FITM2 (IntAct/BioGRID) [PMID 28514442, 33961781]; FNDC3A (IntAct/BioGRID) [PMID 28514442, 33961781]; FUNDC2 (IntAct/BioGRID) [PMID 28514442, 33961781]; FXYD6 (IntAct/BioGRID) [PMID 32296183]; GK (IntAct/BioGRID) [PMID 28514442, 33961781]; GPAA1 (BioGRID) [PMID 33961781]; GPAT3 (BioGRID) [PMID 33961781]; GPAT4 (BioGRID) [PMID 33961781]; GPR155 (IntAct/BioGRID) [PMID 28514442, 33961781]; GPR180 (BioGRID) [PMID 33961781].
FPR2 interacts with GPR89A (IntAct/BioGRID) [PMID 28514442, 33961781]; GPR89B (BioGRID) [PMID 28514442, 33961781]; GPRC5C (BioGRID) [PMID 33961781]; HACD2 (IntAct/BioGRID) [PMID 28514442, 33961781]; HS2ST1 (BioGRID) [PMID 33961781]; HSDL1 (IntAct/BioGRID) [PMID 28514442, 33961781]; IPO11 (BioGRID) [PMID 33961781]; KDELR3 (BioGRID) [PMID 33961781]; LMBR1 (IntAct/BioGRID) [PMID 28514442]; LMBRD2 (IntAct/BioGRID) [PMID 28514442, 33961781]; LPGAT1 (BioGRID) [PMID 33961781]; LRRC25 (IntAct/BioGRID) [PMID 32296183]; LRRC8C (IntAct/BioGRID) [PMID 28514442, 33961781]; LRRC8E (BioGRID) [PMID 33961781]; MFSD5 (IntAct/BioGRID) [PMID 28514442, 33961781]; MFSD8 (IntAct/BioGRID) [PMID 28514442, 33961781]; MOSPD2 (IntAct/BioGRID) [PMID 28514442, 33961781]; MSMO1 (BioGRID) [PMID 33961781]; MT-ATP8 (IntAct/BioGRID) [PMID 28514442, 33961781]; MT-ND4 (IntAct/BioGRID) [PMID 28514442]; MT-RNR2 (HPRD) [PMID 15465011]; MZT2B (IntAct/BioGRID) [PMID 28514442, 33961781]; NCLN (IntAct/BioGRID) [PMID 28514442, 33961781]; NIPA2 (IntAct/BioGRID) [PMID 28514442]; NOMO1 (IntAct/BioGRID) [PMID 28514442, 33961781].
FPR2 interacts with NOMO3 (IntAct/BioGRID) [PMID 28514442, 33961781]; NPC1 (BioGRID) [PMID 33961781]; OXA1L (BioGRID) [PMID 33961781]; PANX1 (BioGRID) [PMID 33961781]; PDXDC1 (IntAct/BioGRID) [PMID 28514442, 33961781]; PEX3 (BioGRID) [PMID 33961781]; PIEZO1 (BioGRID) [PMID 33961781]; PIGG (BioGRID) [PMID 33961781]; PIGN (IntAct/BioGRID) [PMID 28514442, 33961781]; PIGO (BioGRID) [PMID 33961781]; PTDSS2 (BioGRID) [PMID 33961781]; PXMP2 (IntAct/BioGRID) [PMID 28514442, 33961781]; RAB29 (BioGRID) [PMID 33961781]; RABL3 (BioGRID) [PMID 33961781]; REEP4 (IntAct/BioGRID) [PMID 28514442]; REEP5 (IntAct/BioGRID) [PMID 28514442, 33961781]; REEP6 (IntAct/BioGRID) [PMID 28514442, 33961781]; RER1 (BioGRID) [PMID 33961781]; RFT1 (BioGRID) [PMID 33961781]; RIF1 (BioGRID) [PMID 33961781]; RMND1 (IntAct/BioGRID) [PMID 28514442, 33961781]; RRAGB (IntAct/BioGRID) [PMID 28514442, 33961781]; RRAGC (IntAct/BioGRID) [PMID 28514442]; RTN2 (IntAct/BioGRID) [PMID 28514442, 33961781]; RTN4 (IntAct/BioGRID) [PMID 28514442, 33961781].
FPR2 interacts with SCAMP2 (BioGRID) [PMID 33961781]; SCAMP3 (BioGRID) [PMID 33961781]; SIGMAR1 (BioGRID) [PMID 33961781]; SLC19A2 (IntAct/BioGRID) [PMID 28514442, 33961781]; SLC29A1 (IntAct/BioGRID) [PMID 28514442, 33961781]; SLC30A5 (IntAct/BioGRID) [PMID 28514442, 33961781]; SLC30A6 (IntAct/BioGRID) [PMID 28514442, 33961781]; SLC35B2 (IntAct/BioGRID) [PMID 28514442, 33961781]; SLC35F2 (IntAct/BioGRID) [PMID 28514442, 33961781]; SLC38A9 (IntAct/BioGRID) [PMID 28514442, 33961781]; SLC39A1 (IntAct/BioGRID) [PMID 28514442]; SLC5A3 (BioGRID) [PMID 33961781]; SLC5A6 (BioGRID) [PMID 33961781]; SLC6A8 (BioGRID) [PMID 33961781]; SLC7A2 (IntAct/BioGRID) [PMID 28514442, 33961781]; SSMEM1 (IntAct/BioGRID) [PMID 32296183]; STOM (BioGRID) [PMID 33961781]; SURF4 (BioGRID) [PMID 33961781]; SYNGR2 (IntAct/BioGRID) [PMID 28514442, 33961781]; SYNJ2BP (BioGRID) [PMID 33961781]; TMCO1 (BioGRID) [PMID 33961781]; TMCO3 (BioGRID) [PMID 33961781]; TMEM161B (IntAct/BioGRID) [PMID 28514442, 33961781]; TMEM181 (BioGRID) [PMID 33961781]; TMEM184B (IntAct/BioGRID) [PMID 28514442].
FPR2 interacts with TMEM208 (IntAct/BioGRID) [PMID 28514442]; TMEM245 (IntAct/BioGRID) [PMID 28514442, 33961781]; TMEM41B (BioGRID) [PMID 33961781]; TMEM63B (BioGRID) [PMID 33961781]; TMEM87A (BioGRID) [PMID 33961781]; TRIM4 (IntAct/BioGRID) [PMID 28514442, 33961781]; TTI1 (BioGRID) [PMID 33961781]; TTYH3 (IntAct/BioGRID) [PMID 28514442, 33961781]; TUBGCP4 (IntAct/BioGRID) [PMID 28514442, 33961781]; UNC93B1 (BioGRID) [PMID 33961781]; VKORC1L1 (BioGRID) [PMID 33961781]; VMP1 (BioGRID) [PMID 33961781]; VPS50 (IntAct/BioGRID) [PMID 28514442, 33961781]; XPO6 (IntAct/BioGRID) [PMID 28514442, 33961781]; YIPF3 (BioGRID) [PMID 33961781].